microRNA set: embryonic neurocranium morphogenesis (GO:0048702)
Species: Mus musculus
Database: miEAA, GO Annotations indirect mature

microRNAs (32):
- mmu-miR-1192
- mmu-miR-1264-3p
- mmu-miR-340-5p
- mmu-miR-466i-5p
- mmu-miR-335-3p
- mmu-miR-23a-3p
- mmu-miR-181a-5p
- mmu-miR-7b-5p
- mmu-miR-3963
- mmu-miR-687
- mmu-miR-145a-5p
- mmu-miR-466l-5p
- mmu-miR-495-3p
- mmu-miR-139-5p
- mmu-miR-200a-3p
- mmu-miR-26a-5p
- mmu-miR-2136
- mmu-miR-141-3p
- mmu-miR-29b-3p
- mmu-miR-466d-5p
- mmu-miR-199a-5p
- mmu-miR-181d-5p
- mmu-miR-31-5p
- mmu-miR-1912-3p
- mmu-miR-181c-5p
- mmu-miR-466k
- mmu-miR-124-5p
- mmu-miR-23b-3p
- mmu-miR-5135
- mmu-miR-377-3p
- mmu-miR-181b-5p
- mmu-miR-124-3p
